Compound: PD226813
Species: Homo sapiens
Database: Probes & Drugs

Targets (7):
- ALDH1A1 (aldehyde dehydrogenase 1 family member A1): biochemical pActivity 4.5
- FFP: biochemical pActivity 4.3
- HPGD (15-hydroxyprostaglandin dehydrogenase): biochemical pActivity 4.5
- KMT2A (lysine methyltransferase 2A): biochemical pActivity 5.05
- MAPT (microtubule associated protein tau): biochemical pActivity 4.85
- MEN1 (menin 1): biochemical pActivity 5.05
- NPSR1 (neuropeptide S receptor 1): biochemical pActivity 4.9
